# CK1delta

Organism: Homo sapiens
Source: KEA3, NetworKIN library
Content: substrates predicted by NetworKIN

Predicted substrates (370):
ABCA1 ABL2 ADCY2 AHI1 AKAP3 AKT1 AKT2 ALMS1 ANAPC1 ANAPC5 ANKLE2 APC APC2 AR ARAF ARHGEF7 ARID1A ARID3A ASF1A ASPM ASPSCR1 ATM ATR AURKA AURKB
AXIN1 AXIN2 BACE1 BAD BARD1 BCL2L11 BLM BLOC1S1 BLOC1S3 BRAF BRCA1 BRCA2 BUB1 CAMK2B CAMK2D CAV1 CBL CCNA2 CCNB1 CCNB2 CCNB3 CCNE1 CCNH CDC16 CDC20
CDC23 CDC25A CDC25B CDC25C CDC26 CDC45 CDCA8 CDH1 CDK16 CDK2 CDK5 CDK5R1 CDK5RAP2 CDKN1B CDT1 CEBPB CENPC CENPE CENPI CENPT CENPU CEP135 CEP192 CEP350 CEP41
CEP43 CEP72 CEP76 CEP97 CETN2 CHAT CHEK1 CHMP2B CKAP5 CLASP1 CLIC4 CLIP1 CLIP2 CLOCK CLSPN CLTA CNTRL CREB1 CREBBP CROCC CRTC2 CRY1 CRYBA1 CRYBB1 CSN1S1
CSNK1D CSNK1E CSNK1G1 CTNNA1 CTNNB1 CYLD DCTN1 DCTN2 DCX DEK DLGAP5 DMRT3 DMWD DOCK5 DPYSL2 DSN1 DTNBP1 DVL2 DYNC1H1 DYNC1I1 DYNC1I2 DYNC1LI1 DYNC1LI2 DYNLT1 DYRK1A
E2F1 EBAG9 ECT2 EGFR EHD1 EIF4EBP1 EIF6 EP300 ERBB2 ERCC3 ERCC6L ESPL1 FBXO5 FGF2 FGFR1 FOS FOXO1 FOXO3 FZR1 GJA1 GLI1 GORASP1 GRIN2A GRIN2B GRIN2D
GSK3A GTSE1 H2AX HAUS7 HDAC1 HDAC4 HMGA2 HNF4A HRAS HSP90AA1 HSPA9 IGF1R IGFBP1 INCENP INSR IRS1 IRS2 ITGB4 JUN KAT6A KAT6B KAT7 KCNE2 KCNIP3 KCNQ1
KIF18A KIF20A KIF22 KIF23 KIF2C KIF4A KIZ KNL1 KSR1 LAMC2 LIPE LRP6 MAD1L1 MAD2L1 MAP1B MAP1S MAP2 MAP2K1 MAP3K11 MAP3K5 MAPK1 MAPK3 MAPK7 MAPK8 MAPK9
MARCKSL1 MCL1 MCPH1 MDM4 MKLN1 MLST8 MTA2 MTOR MYC MYOD1 NCOR1 NDC80 NEDD1 NEFL NEK2 NF1 NF2 NFATC2 NFIL3 NINL NOLC1 NPM1 NR1D1 NSL1 NUDC
NUP107 NUP133 ODC1 OFD1 PACS1 PARP1 PARP4 PCM1 PCNT PCYT1A PCYT1B PDE3A PDE4B PDE4C PDE4D PDX1 PER1 PER2 PIAS1 PIK3R1 PIN1 PKMYT1 PLK1 PLK4 PML
PPARA PPFIA1 PPM1A PPME1 PPP1R12A PPP1R13B PPP1R13L PPP1R14A PPP2R1A PPP2R5A PPP3R1 PRC1 PRKAA2 PRKACG PRKAR1A PRKAR1B PRKAR2A PRKAR2B PRKCA PRKCE PRKCG PRKD2 PRKDC PRPF38B PRR14L
PSEN1 PSRC1 PTEN PTPRM RAB8A RACGAP1 RAD21 RAF1 RANBP9 RARA RASGRF2 RB1 RBM7 RCC2 RGS3 RIN1 RORA RPA1 RPL11 RPTOR RYR2 SASS6 SEPTIN9 SGO1 SGO2
SIK1 SIK2 SIRT1 SIRT2 SKA3 SKP2 SLC14A2 SMAD2 SMAD3 SMC1A SNAP23 SNAPIN SNCA SP1 SPAST SPC24 SRC SSH1 SSTR2 STAT3 STEAP3 STRIP1 STRN STRN3 SUFU
SVIL TACC1 TACC2 TAOK1 TBC1D4 TBCD TBL1X TBL1XR1 TBX2 TJP1 TLR4 TNFAIP3 TNFRSF10A TOP2A TOPORS TP53 TP53BP1 TP53I3 TP53RK TPD52L1 TPPP TPR TPX2 TRPC6 TSC1
TSC2 TUBA1A TUBGCP6 UBQLN4 UIMC1 VLDLR VRK1 WEE1 WRN WWTR1 XPC XPO1 XRCC6 YBX1 YWHAB YWHAQ YWHAZ ZCCHC8 ZMYM2 ZWILCH
